TG(24:1(15Z)/22:6(4Z,7Z,10Z,13Z,16Z,19Z)/20:4(8Z,11Z,14Z,17Z))
Homo sapiens, Harmonizome dataset HMDB Metabolites of Enzymes

Link: http://www.hmdb.ca/metabolites/HMDB52376
Set type: metabolite
Association: protein-metabolite associations by manual literature curation
Measurement: association by literature curation

Genes (34):
P4HB APOA4 LIPA CPT1B PNPLA4 CPT2 PNLIPRP2 LIPG LIPE MTTP APOC3 MGLL MOGAT2 LIPC DGAT1 CES1 DGAT2 SLC27A1 PNLIPRP1 CEL APOA1 APOB LPL CETP MOGAT3
PNLIP CD36 LIPF CPT1A APOA5 APOE PNPLA3 PLB1 MOGAT1
